Organism: Homo sapiens
Source: GeneSigDB
Tissue: Ovarian
Study organism: Human
Platform: Agilent_Human1Av2
Source paper: PMID 19486012, Table2a1

Genes (5):
ACTA2 CDH1 COL16A1 LTBP2 ZEB2

Signature: Ovarian_Yoshihara09_10genes_MicroarraySet
Univariable Cox's proportional hazards model analysis of expression levels of five genes for progression-free survival and overall survival in patients with advanced stage serous ovarian cancers. Microarray Set. ACTA2 actin  alpha 2  smooth muscle  aorta
ACTB actin  beta
bHLH basic helix-loop-helix
BRCA1 breast cancer 1  early onset
CA125 carbohydrate antigen 125
CDH1 cadherin 1
COL16A1 collagen  type XVI  alpha 1
coph cophenetic correlation coefficient
Cy3 cyamine 3-CTP
FN1 fibronectin 1
GO gene ontology
IPA Ingenuity Pathway Analysis
LTBP2 latent transforming growth factor beta binding protein 2
NMF non-negative matrix factorization
SNAI1 snail homolog 1
TBP TATA box binding protein
TP53 Tumor Protein p53
VIM vimentin
ZEB2 zinc finger E-box binding homeobox 2
